GO term: neural crest cell development
Species: Canis lupus familiaris
Database: Gene Ontology annotations
Description: The process aimed at the progression of a neural crest cell over time, from initial commitment of the cell to its specific fate, to the fully functional differentiated cell.
Identifier: GO:0014032
Parent terms: is a stem cell development; part of neural crest cell differentiation
Child terms with annotated genes: neural crest cell migration (34); cardiac neural crest cell development involved in heart development (5)
Aspect: biological process
Evidence codes: IBA biological aspect of ancestor; IEA electronic annotation

Genes annotated directly (1):
- SOX8 (SRY-box transcription factor 8): involved in, IBA; IEA

Genes annotated directly: involved in, IEA (5):
KBTBD8, NOLC1, PEF1, SNAI2, TCOF1

Further genes annotated to more specific terms (35):
SEMA3E, PHACTR4, SEMA4G, SOX10, LOC479761, GFAP, NRP1, HTR2B, SEMA5A, EDNRA, SEMA6A, SEMA3C, LOC609612, JAG1, SEMA6C, SEMA7A, HAND2, SEMA3F, FN1, SEMA4B, ERBB4, SEMA6D, SEMA6B, NRP2, SEMA4A,
SEMA3G, SEMA4C, SEMA5B, SEMA4F, SEMA3A, SEMA3B, CORO1C, SEMA4D, EDN1, SEMA3D
